mRNA-containing ribonucleoprotein complex export from nucleus (GO:0071427)
Saccharomyces cerevisiae, YeastEnrichr library GO Biological Process 2018

Set type: genes annotated to a Gene Ontology biological process

Genes (31):
- CRM1 (exportin CRM1)
- DBP5 (ATP-dependent RNA helicase DBP5)
- GFD1 (Gfd1p)
- GLE1 (nucleoporin GLE1)
- HMT1 (protein-arginine omega-N methyltransferase HMT1)
- HPR1 (Hpr1p)
- IST3 (U2 snRNP complex subunit IST3)
- MEX67 (Mex67p)
- MFT1 (Mft1p)
- MIP6 (Mip6p)
- NPL3 (mRNA-binding protein NPL3)
- NUP100 (FG-nucleoporin NUP100)
- NUP116 (FG-nucleoporin NUP116)
- NUP120 (Nup120p)
- NUP82 (linker nucleoporin NUP82)
- NUP84 (Nup84p)
- NUP85 (Nup85p)
- PML1 (Pml1p)
- PSE1 (importin PSE1)
- SAC3 (Sac3p)
- SEM1 (proteasome regulatory particle lid subunit SEM1)
- SGF73 (deubiquitination module subunit SGF73)
- STO1 (Sto1p)
- SUB2 (ATP-dependent RNA helicase SUB2)
- SXM1 (Sxm1p)
- TEX1 (Tex1p)
- THO2 (Tho2p)
- THP1 (Thp1p)
- THP2 (Thp2p)
- YRA1 (RNA-binding protein YRA1)
- ZDS1 (Zds1p)
